Organism: Homo sapiens
Source: Enrichr library Rummagene signatures
Set type: gene sets mined from supplementary tables of open-access papers
Resource: https://rummagene.com/

Labelled up (440):
AAMDC, ABCD4, ABHD11, ABL1, ACACA, ACAD9, ACTN1, ADAM9, ADAMTS18, ADH5, AEBP2, AFDN, AFMID, AGAP1, AGAP3, AHR, AKAP1, AKAP6, AKR1C1, AKR1C2, AKR1C3, AKR1C4, ALG3, ALG8, ALS2CL,
ANKRD10, ANKRD6, AP3S2, APBA1, APOL1, APOL2, APOL3, APOL4, ARHGAP19, ARHGAP42, ARHGEF7, ARL6IP6, ARPIN, ATOX1, ATP2A1, ATP5MC1, ATP6AP1, ATP6V0D2, ATP6V1B2, BAALC, BABAM2, BLOC1S5, BRCA1, BSN, BUD23,
CADM1, CALB2, CAMSAP1, CAPN1, CBY3, CCDC62, CCNDBP1, CCNQ, CD24, CD27, CD44, CD68, CDC20, CDH12, CDH4, CDK10, CDK14, CDRT4, CENATAC, CEP295, CFAP126, CHD1L, CHD4, CIRBP, CLASP1,
CLCN6, CLK1, CLTC, CMTM8, CNOT10, CNOT2, CNTF, COCH, COG7, COXFA4L2, CRADD, CRCP, CSNK1A1, CSRP1, CUL4A, CYYR1, DCAF8, DCBLD2, DCTN5, DDOST, DEDD2, DLGAP1, DMAC2, DNASE1, DPP3,
DPP4, DPYD, DR1, DSG2, DTNBP1, DTYMK, DYRK3, EDRF1, EEF1E1, EFCAB10, EFCAB6, EGFLAM, EIF3J, EIF6, ELL3, EMSY, EPHA1, ERO1A, EXD2, FAAP20, FABP5, FABP5P3, FAM151B, FAM193A, FANCL,
FBXL19, FBXL22, FCGR1A, FCGR1BP, FILIP1, FKBP1A, FKBP1C, FN3KRP, FOXM1, FSD2, FSIP2, FUS, G3BP1, GABPB1, GATA2, GCLC, GCSH, GDAP1, GFOD2, GLIS2, GLRX5, GMDS, GMEB2, GNAS, GNB4,
GNG5, GNG5B, GPHN, GPRC5D, GRB2, GRK6, GRM7, GRTP1, H2BC18, HAND2, HECW1, HEPHL1, HIF1A, HMGA2, HOATZ, HOXA1, HP1BP3, HTR2B, HYCC2, ID2, IKBKB, INO80D, ITCH, ITGA1, ITGA2,
ITGB1, ITPA, JAK1, KANSL1L, KCNQ5, KDM4C, KLC1, KLF6, KLHDC1, KLHL27, KMT2E, KPNA1, LARP6, LBX1, LDHA, LLGL2, LMAN2L, LRP1, LRRC38, LRRC75A, LSG1, LYPLAL1, LYRM2, MAP3K4, MAPKAPK5,
MARCKSL1, MATR3, MBTPS1, MCPH1, MDGA1, MDM2, MDN1, MEAF6, MECOM, MED1, MKLN1, MLX, MOCS2, MOSMO, MPDU1, MRPS2, MSRB3, MTERF1, MTHFS, MYG1, N4BP2L2, NABP1, NALF1, NAXD, NDUFA11,
NDUFAF6, NEK11, NEXN, NLGN4X, NLGN4Y, NNT, NOP56, NPPA, NPY2R, NQO2, NSMCE2, NSUN2, NT5C3B, NUDT13, NUP50, ODC1, OR6C2, OR6C70, ORC2, OSMR, OTUD6B, PANK2, PANX1, PAPOLA, PAX8,
PAXIP1, PCDHB3, PCMTD1, PDCD6, PDE7B, PDGFC, PDLIM5, PELI3, PFDN1, PFDN5, PINK1, PITPNB, PKD1, PLEKHB2, POFUT2, POLM, PP2D1, PPA2, PPFIA1, PPP2R2D, PPT2, PPWD1, PRKACB, PRKCZ, PRKRIP1,
PSD3, PSMC3IP, PSMD1, PSMG1, PTPRG, RAB30, RAB5A, RAD51D, RAP1A, RASA2, RASSF8, RBKS, RBM39, RBM5, RBMX, RFFL, RHNO1, RIPK2, RNASEH1, RNF139, RNF7, RNPC3, ROGDI, RPL37A, RPL37AP8,
RPP14, RSKR, RSRC1, RSRC2, RUMY1, RUMY2, RUMY3, RUMY4, RUNX1, SACK1A, SAE1, SBF2, SCFD1, SCIMP, SDCBP2, SEC31A, SERF2, SH3TC2, SHMT2, SKA2, SLC12A2, SLC16A1, SLC25A18, SLC25A37, SLC25A5,
SLC28A2, SLC30A8, SLC33A1, SLC35G2, SLC38A2, SLC3A2, SLC6A15, SLC9A7, SLIT1, SMARCAL1, SNF8, SNRK, SNX17, SORD, SOX15, SPATA2L, SREBF2, STK4, SUGCT, SUV39H2, SV2C, SVIL, SYAP1, TAOK1, TARS1,
TAS2R41, TAS2R60, TATDN1, TBC1D22A, TBCA, TDRKH, TECR, TFIP11, TGFB2, THSD7A, TIAL1, TKT, TMEM11, TMEM161B, TMEM44, TMX2, TNFAIP3, TNKS2, TNPO1, TNRC6A, TOX, TP73, TPD52L2, TPRG1, TPT1,
TPT1P8, TRAF3IP2, TRAF7, TRHDE, TRIM37, TRIM52, TRIM7, TRNAU1AP, TRPV1, TSHR, TTC19, TTC39C, TTYH2, TVP23B, TVP23C, TVP23C-CDRT4, UBB, UBE2Z, UBL7, UBQLN1, UPK1A, UPRT, USP24, USP3, USP39,
UTY, VAMP7, VAPB, VASH1, VCPKMT, VPS33B, VPS9D1, VRK2, VSTM2B, VWA5B2, WAC, WARS2, WDR13, WDR4, WDR81, WWOX, XBP1, XKR6, XPC, XRRA1, YWHAZ, ZBED5, ZBTB1, ZBTB21, ZBTB37,
ZFP91, ZFPM2, ZHX3, ZNF107, ZNF208, ZNF213, ZNF248, ZNF275, ZNF513, ZNF729, ZNF91, ZNF99, ZNFX1, ZNRD2, ZSWIM7

Gene set: PMC5531683-ppat.1006508.s006.xlsx-cluster Vs Mock up-Unnamed 18
Study: PMC5531683
